GO term: sympathetic neuron projection guidance
Species: Mus musculus
Database: Gene Ontology annotations
Description: The process in which the migration of a sympathetic neuron projection is directed to a specific target site in response to a combination of attractive and repulsive cues.
Identifier: GO:0097491
Synonyms: sympathetic neuron process guidance; sympathetic neuron protrusion guidance; sympathetic neuronal cell projection guidance
Parent terms: is a neuron projection guidance
Aspect: biological process
Evidence codes: IEA electronic annotation; IMP mutant phenotype

Genes annotated directly (4):
- Sema3a (sema domain, immunoglobulin domain (Ig), short basic domain, secreted, (semaphorin) 3A): involved in, IMP PMID:22790009
- Sema3f (sema domain, immunoglobulin domain (Ig), short basic domain, secreted, (semaphorin) 3F): involved in, IMP PMID:22790009
- Nrp2 (neuropilin 2): involved in, IMP PMID:22790009; IEA
- Nrp1 (neuropilin 1): involved in, IMP PMID:22790009; IEA
